# regulation of response to wounding (GO:1903034)

Organism: Mus musculus
Source: miEAA, GO Annotations indirect mature

microRNAs (3):
- mmu-let-7e-5p
- mmu-miR-466l-3p
- mmu-miR-27a-3p
